microRNA set: protein localization to nuclear inner membrane (GO:0036228)
Species: Homo sapiens
Database: miEAA, GO Annotations indirect mature

microRNAs (116):
hsa-let-7a-5p, hsa-let-7b-5p, hsa-let-7c-5p, hsa-let-7d-5p, hsa-let-7e-5p, hsa-let-7f-5p, hsa-let-7g-5p, hsa-let-7i-5p, hsa-miR-1244, hsa-miR-125a-3p, hsa-miR-1273h-5p, hsa-miR-1279, hsa-miR-1294, hsa-miR-149-3p, hsa-miR-155-5p, hsa-miR-16-5p, hsa-miR-1827, hsa-miR-1910-3p, hsa-miR-196a-5p, hsa-miR-196b-5p, hsa-miR-19a-3p, hsa-miR-19b-3p, hsa-miR-205-3p, hsa-miR-21-5p, hsa-miR-219b-3p,
hsa-miR-24-3p, hsa-miR-2467-3p, hsa-miR-298, hsa-miR-302f, hsa-miR-30b-3p, hsa-miR-30c-1-3p, hsa-miR-30c-2-3p, hsa-miR-3122, hsa-miR-3190-5p, hsa-miR-3689a-3p, hsa-miR-3689b-3p, hsa-miR-3689c, hsa-miR-375-3p, hsa-miR-376a-2-5p, hsa-miR-377-5p, hsa-miR-378a-5p, hsa-miR-3913-5p, hsa-miR-3926, hsa-miR-3934-5p, hsa-miR-3973, hsa-miR-4257, hsa-miR-4267, hsa-miR-4273, hsa-miR-4312, hsa-miR-4316,
hsa-miR-4458, hsa-miR-4480, hsa-miR-4500, hsa-miR-450a-1-3p, hsa-miR-4536-5p, hsa-miR-4537, hsa-miR-455-3p, hsa-miR-455-5p, hsa-miR-4652-3p, hsa-miR-4677-3p, hsa-miR-4677-5p, hsa-miR-4684-5p, hsa-miR-4699-3p, hsa-miR-4728-5p, hsa-miR-4738-3p, hsa-miR-4762-5p, hsa-miR-4793-3p, hsa-miR-4795-5p, hsa-miR-484, hsa-miR-5007-3p, hsa-miR-515-5p, hsa-miR-518a-5p, hsa-miR-519d-5p, hsa-miR-519e-5p, hsa-miR-527,
hsa-miR-548ag, hsa-miR-548ai, hsa-miR-548ba, hsa-miR-548s, hsa-miR-561-3p, hsa-miR-5695, hsa-miR-570-5p, hsa-miR-6086, hsa-miR-624-5p, hsa-miR-638, hsa-miR-649, hsa-miR-6499-3p, hsa-miR-6511a-5p, hsa-miR-6513-5p, hsa-miR-6516-5p, hsa-miR-6739-3p, hsa-miR-6747-3p, hsa-miR-6779-5p, hsa-miR-6780a-5p, hsa-miR-6785-5p, hsa-miR-6788-5p, hsa-miR-6790-3p, hsa-miR-6799-5p, hsa-miR-6811-3p, hsa-miR-6821-3p,
hsa-miR-6840-3p, hsa-miR-6847-3p, hsa-miR-6883-5p, hsa-miR-7106-5p, hsa-miR-7156-5p, hsa-miR-764, hsa-miR-7703, hsa-miR-7847-3p, hsa-miR-7977, hsa-miR-877-5p, hsa-miR-887-5p, hsa-miR-890, hsa-miR-9-5p, hsa-miR-92a-3p, hsa-miR-944, hsa-miR-98-5p
